Organism: Homo sapiens
Source: Enrichr library Orphanet Augmented 2021
Set type: genes associated with a disease
Resource: http://www.orphadata.org/

Genes (101):
- ACAP1 (ArfGAP with coiled-coil, ankyrin repeat and PH domains 1)
- ADGRG5 (adhesion G protein-coupled receptor G5)
- AKNA (AT-hook transcription factor)
- ANO9 (anoctamin 9)
- ARHGAP27 (Rho GTPase activating protein 27)
- ARHGAP30 (Rho GTPase activating protein 30)
- ARHGAP4 (Rho GTPase activating protein 4)
- ARHGAP45 (Rho GTPase activating protein 45)
- ARHGAP9 (Rho GTPase activating protein 9)
- ARID3B (AT-rich interaction domain 3B)
- ARRB2 (arrestin beta 2)
- ATP2A3 (ATPase sarcoplasmic/endoplasmic reticulum Ca2+ transporting 3)
- BIN2 (bridging integrator 2)
- C16orf54 (chromosome 16 open reading frame 54)
- CCDC88B (coiled-coil and HOOK domain protein 88B)
- CCDC88C (coiled-coil and HOOK domain protein 88C)
- CD247 (CD247 molecule)
- CD37 (CD37 molecule)
- CD3E (CD3 epsilon subunit of T-cell receptor complex)
- CD48 (CD48 molecule)
- CD5 (CD5 molecule)
- CD52 (CD52 molecule)
- CEACAM21 (CEA cell adhesion molecule 21)
- CORO1A (coronin 1A)
- CXCR4 (C-X-C motif chemokine receptor 4)
- CXorf65 (chromosome X open reading frame 65)
- CYTH1 (cytohesin 1)
- DEF6 (DEF6 guanine nucleotide exchange factor)
- DENND1C (DENN domain containing 1C)
- DOCK8 (dedicator of cytokinesis 8)
- EPB41 (erythrocyte membrane protein band 4.1)
- FAM117A (family with sequence similarity 117 member A)
- FCHO1 (FCH and mu domain containing endocytic adaptor 1)
- FGD3 (FYVE, RhoGEF and PH domain containing 3)
- GMIP (GEM interacting protein)
- GPR174 (G protein-coupled receptor 174)
- GRK2 (G protein-coupled receptor kinase 2)
- HSH2D (hematopoietic SH2 domain containing)
- IKZF1 (IKAROS family zinc finger 1)
- IKZF3 (IKAROS family zinc finger 3)
- IL2RG (interleukin 2 receptor subunit gamma)
- INPP5D (inositol polyphosphate-5-phosphatase D)
- IQGAP2 (IQ motif containing GTPase activating protein 2)
- ITGAL (integrin subunit alpha L)
- KIF21B (kinesin family member 21B)
- KLHL6 (kelch like family member 6)
- LAX1 (lymphocyte transmembrane adaptor 1)
- LCK (LCK proto-oncogene, Src family tyrosine kinase)
- LCP1 (lymphocyte cytosolic protein 1)
- LPAR2 (lysophosphatidic acid receptor 2)
- LTB (lymphotoxin beta)
- MAP4K1 (mitogen-activated protein kinase kinase kinase kinase 1)
- MFNG (MFNG O-fucosylpeptide 3-beta-N-acetylglucosaminyltransferase)
- MPZL3 (myelin protein zero like 3)
- MYO1G (myosin IG)
- NBEAL2 (neurobeachin like 2)
- NKG7 (natural killer cell granule protein 7)
- NLRC3 (NLR family CARD domain containing 3)
- NUP210 (nucleoporin 210)
- P2RY10 (P2Y receptor family member 10)
- P2RY8 (P2Y receptor family member 8)
- PASK (PAS domain containing serine/threonine kinase)
- PDE7A (phosphodiesterase 7A)
- PIK3R5 (phosphoinositide-3-kinase regulatory subunit 5)
- PIM2 (Pim-2 proto-oncogene, serine/threonine kinase)
- PRF1 (perforin 1)
- PRKD2 (protein kinase D2)
- PSD4 (pleckstrin and Sec7 domain containing 4)
- PTPN6 (protein tyrosine phosphatase non-receptor type 6)
- PTPRCAP (protein tyrosine phosphatase receptor type C associated protein)
- RASAL3 (RAS protein activator like 3)
- RESF1 (retroelement silencing factor 1)
- RGS14 (regulator of G protein signaling 14)
- RHOH (ras homolog family member H)
- RPS6KA1 (ribosomal protein S6 kinase A1)
- S1PR4 (sphingosine-1-phosphate receptor 4)
- SASH3 (SAM and SH3 domain containing 3)
- SEMA4D (semaphorin 4D)
- SEPTIN1 (septin 1)
- SH2D3C (SH2 domain containing 3C)
- SIDT1 (SID1 transmembrane family member 1)
- SIT1 (signaling threshold regulating transmembrane adaptor 1)
- SKAP1 (src kinase associated phosphoprotein 1)
- SLAMF6 (SLAM family member 6)
- SLC37A1 (solute carrier family 37 member 1)
- STAP1 (signal transducing adaptor family member 1)
- STXBP2 (syntaxin binding protein 2)
- SYK (spleen associated tyrosine kinase)
- SYTL1 (synaptotagmin like 1)
- TBC1D10C (TBC1 domain family member 10C)
- TC2N (tandem C2 domains, nuclear)
- TMC6 (transmembrane channel like 6)
- TMC8 (transmembrane channel like 8)
- TMEM131L (transmembrane 131 like)
- TRAF3IP3 (TRAF3 interacting protein 3)
- UBASH3A (ubiquitin associated and SH3 domain containing A)
- UCP2 (uncoupling protein 2)
- VAV1 (vav guanine nucleotide exchange factor 1)
- WAS (WASP actin nucleation promoting factor)
- ZAP70 (zeta chain of T cell receptor associated protein kinase 70)
- ZNF101 (zinc finger protein 101)

Set: Spinocerebellar ataxia type 40 ORPHA:423275
